Organism: Mus musculus
Source: Alliance of Genome Resources curated wild-type expression
Aspect: anatomical structure

Genes expressed here (2):
- Cdx2 (caudal type homeobox 2): (TS14, immunohistochemistry) PMID:8573715
- Foxa2 (forkhead box A2): (TS14, RNA in situ) PMID:8375339

Further genes annotated to more specific terms (1):
Serpina5

Structure: hindgut diverticulum epithelium
Identifier: EMAPA:16567
Parent terms: is a gut epithelium; part of hindgut diverticulum
Child terms with annotated genes: hindgut diverticulum postanal component epithelium (1)
